Organism: Homo sapiens
Source: Enrichr library Rare Diseases AutoRIF Gene Lists
Set type: genes associated with a disease
Resource: https://amp.pharm.mssm.edu/geneshot/

Genes (37):
ABO, ADAMTS4, ADM, APP, BOK, BOLL, C2, C3, CAD, CD14, CD33, DCN, EVC, FGF2, FGFR2, FRG1, FRY, GNAQ, HP, IL24, JPH1, KIN, MAL, MANEA, MARS1,
MIA, NF1, PALM, POLE, POR, PRKN, RASA1, REN, SAG, SMS, SRI, SRMS

Gene set: Parry Romberg syndrome
